PMC8933915-12935 2022 2542 MOESM1 ESM.xlsx-MDA-MET Vs MDA-CTR-Unnamed 21 MET
Homo sapiens, Enrichr library Rummagene kinases

Study: PMC8933915
Set type: gene sets mined from supplementary tables of open-access papers
Resource: https://rummagene.com/

Genes (282):
ADAMTS12, ADGRD1, AGGF1, AIMP2, ALG1, ALG1L2, ALG6, ANKRD26, ANKRD52, AP5M1, ARHGAP11A, ARHGAP31, ARHGEF39, ASNSD1, ASPM, ATAD2, ATAD5, ATPSCKMT, ATRIP, BLM, BRCA1, BRCA2, BRCC3, BRIP1, CAVIN2,
CCDC150, CCDC88A, CCNE2, CCNF, CDHR3, CDK13, CENPE, CENPN, CENPO, CHAF1B, CHAMP1, CILK1, CLP1, CLSPN, COA7, CPTP, CRLF3, CSK, CTAGE1, CTAGE15, CTAGE4, CTAGE6, CTAGE8, CTAGE9, CTPS1,
CWF19L1, CYP2R1, CYSRT1, DCLRE1C, DCP1B, DGCR8, DNA2, DNAJA1, DOLK, E2F8, EDRF1, EED, EIF5, EML5, EPC2, ERCC6L2, ERG, EXOSC2, EXT1, FAIM, FAM111A, FBXO43, FBXO5, FEN1, FOXRED2,
FUS, GABRE, GCC2, GDPGP1, GEN1, GINS3, GPATCH4, GPR52, GPR75, H2AC4, H2AC8, H4C1, H4C11, H4C12, H4C13, H4C14, H4C15, H4C16, H4C2, H4C3, H4C4, H4C5, H4C6, H4C8, H4C9,
HGH1, HNRNPM, HSPH1, HYLS1, IMP3, INTS5, KCNQ5, KIF11, KIFBP, LACTB2, LANCL2, LGALS2, LMNB1, LRIF1, LSG1, LTV1, MCM10, MCM3, MDN1, MGST1, MIA2, MKKS, MRFAP1, MRFAP1L1, MRM2,
MRPL1, MRPL15, MTERF2, MTFR1, N4BP1, NAIP, NCOA5, NDUFA10, NEXN, NIFK, NIPAL1, NKAPD1, NOL11, NOL6, NOL9, NOP56, NOP58, NPAT, NRP1, NSRP1, NSUN2, NSUN6, NT5DC2, NUP62, ORC6,
PAXIP1, PDE3B, PDF, PDPR, PDSS1, PHAX, PHF14, PHF20L1, PHF23, PHTF1, PIGW, PKD2, POLA2, POLE2, POLR1A, POLR3B, POLR3H, PPID, PPP1R10, PRIM1, PRIMPOL, PRKACB, PRMT6, PTER, PTRH2,
RAB28, RBAK, RBBP6, RIBC2, RIF1, RIPK1, RNF220, ROCK2, SACS, SETD1A, SETMAR, SETX, SF3B4, SFPQ, SKA3, SKP2, SLC10A5, SLC25A24, SLC30A6, SLC35E3, SLC45A4, SMARCAD1, SMCHD1, SNAI2, SNRNP35,
SPC25, SPRTN, SRSF1, STARD7, SUV39H2, SYNCRIP, TADA2A, TARDBP, TAS2R10, TAS2R14, TAS2R19, TAS2R20, TAS2R30, TAS2R31, TAS2R33, TAS2R36, TAS2R43, TAS2R45, TAS2R46, TAS2R50, TBX2, THAP11, THAP7, THEM4, TIPIN,
TM2D2, TM2D3, TM4SF19, TOE1, TRAK2, TRAM2, TRAPPC10, TRAPPC12, TRIM27, TRMT10C, TRMT6, TRMU, TTF2, TUBD1, UHRF1, UMPS, UTP4, VANGL1, VAPB, WDCP, WDR5B, WDR76, XRCC2, YAE1, YLPM1,
ZC3H4, ZC3HAV1, ZFP82, ZHX1, ZNF107, ZNF117, ZNF12, ZNF208, ZNF239, ZNF268, ZNF35, ZNF354C, ZNF367, ZNF484, ZNF490, ZNF493, ZNF595, ZNF600, ZNF670, ZNF708, ZNF716, ZNF718, ZNF726, ZNF728, ZNF729,
ZNF732, ZNF780A, ZNF780B, ZNF804A, ZNF90, ZNF91, ZNF99
